ceric oxide
Homo sapiens, Harmonizome dataset CTD Gene-Chemical Interactions

An inorganic oxide with formula CeO2. It is used for polishing glass, in coatings for infra-red filters to prevent reflection, and as an oxidant and catalyst in organic synthesis. (Chemical Entities of Biological Interest Ontology, CHEBI_79089)

Link: http://ctdbase.org/detail.go?type=chem&acc=C030583
Set type: chemical
Association: gene-chemical associations by manual literature curation
Measurement: association by literature curation

Genes (14):
MPO, MAPK3, MMP9, CAT, MAPK1, CD63, TNF, NFE2L2, IL6, ALB, CR1, IL1B, HMOX1, CEACAM8
